# H3-H4 histone complex chaperone activity

Organism: Caenorhabditis elegans
Source: Gene Ontology annotations
Aspect: molecular function
Evidence codes: IBA biological aspect of ancestor

A histone chaperone that carries a H3-H4 histone complex.

Genes annotated directly (1):
- chaf-1 (Chromatin assembly factor 1 subunit A dimerization domain-containing protein): enables, IBA

Identifier: GO:0000510
Synonyms: H3-H4 histone carrier activity
Parent terms: is a histone chaperone activity
